Organism: Candida dubliniensis CD36
Source: Gene Ontology annotations
Aspect: biological process
Evidence codes: IEA electronic annotation

Genes annotated directly (1):
- HSP104 (chaperone ATPase): acts upstream of or within, IEA

Further genes annotated to more specific terms (3):
- CD36_60090 (mRNA-binding ubiquitin-specific protease)
- YUH2 (Yuh2p)
- CD36_34910 (phosphatidylinositol-3-phosphate-binding ubiquitin-protein ligase)

GO term: cellular response to misfolded protein
Any process that results in a change in state or activity of a cell (in terms of movement, secretion, enzyme production, gene expression, etc.) as a result of a misfolded protein stimulus.
Identifier: GO:0071218
Parent terms: is a cellular response to topologically incorrect protein; is a response to misfolded protein
Child terms with annotated genes: cytoplasm protein quality control by the ubiquitin-proteasome system (3)
